Set: GOBP_POSITIVE_REGULATION_OF_VASCULAR_ASSOCIATED_SMOOTH_MUSCLE_CELL_APOPTOTIC_PROCESS
Species: Homo sapiens
Database: MSigDB 2026.2.Hs, GO biological process
Description: positive regulation of vascular associated smooth muscle cell apoptotic process
Exact source: GO:1905461

Members (9):
- MIR24-1 (microRNA 24-1)
- E2F3 (E2F transcription factor 3)
- ADCY10 (adenylate cyclase 10)
- PPARG (peroxisome proliferator activated receptor gamma)
- SOD2 (superoxide dismutase 2)
- PDCD4 (programmed cell death 4)
- MIR1-1 (microRNA 1-1)
- MFN2 (mitofusin 2)
- MIR140 (microRNA 140)
